Organism: Homo sapiens
Source: miEAA, miRTarBase mature

microRNAs (13):
hsa-miR-128-3p, hsa-miR-132-3p, hsa-miR-155-5p, hsa-miR-183-3p, hsa-miR-3163, hsa-miR-340-5p, hsa-miR-4452, hsa-miR-548a-3p, hsa-miR-548ar-3p, hsa-miR-548az-3p, hsa-miR-548e-3p, hsa-miR-548f-3p, hsa-miR-5582-3p

microRNA set: INTS8
